Relations of Homo sapiens LRRC69 in curated interaction databases, through Pathway Commons

LRRC69 interacts with TNFAIP3 (IntAct/BioGRID) [PMID 30561431].